microRNA set: Highly expressed in iPSC
Species: Mus musculus
Database: miEAA, Cellular miRNAome Highly expressed mature

microRNAs (8):
mmu-miR-103-3p, mmu-miR-10a-5p, mmu-miR-10b-5p, mmu-miR-21a-5p, mmu-miR-302a-5p, mmu-miR-302b-3p, mmu-miR-302d-3p, mmu-miR-92a-3p
